Organism: Bos taurus
Source: Gene Ontology annotations
Aspect: biological process
Evidence codes: IEA electronic annotation

Genes annotated directly (1):
- LOXL3 (lysyl oxidase like 3): involved in, IEA

GO term: fibronectin fibril organization
A process that is carried out at the cellular level which results in the assembly, arrangement of constituent parts, or disassembly of a fibronectin fibril.
Identifier: GO:1905590
Parent terms: is a supramolecular fiber organization
